GO term: ryanodine receptor complex
Species: Bos taurus
Database: Gene Ontology annotations
Description: A voltage-gated calcium-release channel complex of the sarcoplasmic or endoplasmic reticulum. It plays an important role in the excitation-contraction (E-C) coupling of muscle cells. RyR comprises a family of ryanodine receptors, widely expressed throughout the animal kingdom.
Identifier: GO:1990425
Parent terms: is a voltage-gated calcium channel complex; is a endoplasmic reticulum protein-containing complex; part of sarcoplasmic reticulum membrane
Aspect: cellular component
Evidence codes: IEA electronic annotation; ISS sequence or structural similarity

Genes annotated directly (3):
- FKBP1A (FKBP prolyl isomerase 1A): part of, ISS
- RYR1 (ryanodine receptor 1): part of, IEA
- RYR2 (ryanodine receptor 2): part of, IEA
